# mmu-miR-1967

Organism: Mus musculus
Source: DIANA-TarBase v9

Targets supported by HITS-CLIP (1):
Fastkd5
